Gene group: Protein carboxyl o-methyltransferases (CO-METH)
Species: Drosophila melanogaster
Database: FlyBase gene groups
Identifier: FBgg0001236
Parent terms: subgroup of Protein methyltransferases (P-METH)

Members (3):
- CG3793 (uncharacterized protein)
- Pcmt (Protein-L-isoaspartate (D-aspartate) O-methyltransferase)
- Icmt (Isoprenylcysteine carboxyl methyltransferase)
